Relations of Homo sapiens CCDC157 in curated interaction databases, through Pathway Commons

CCDC157 interacts with KCTD10 (BioGRID) [PMID 31280863]; LGR4 (BioGRID) [PMID 24639526]; METTL14 (BioGRID) [PMID 36597993]; NFATC2IP (IntAct/BioGRID) [PMID 32296183]; TCEA2 (IntAct/BioGRID) [PMID 32296183]; ZRANB1 (BioGRID) [PMID 35944360].